Organism: Macaca mulatta
Source: Gene Ontology annotations
Aspect: biological process
Evidence codes: IBA biological aspect of ancestor; IEA electronic annotation

Genes annotated directly (1):
- SRGAP2 (SLIT-ROBO Rho GTPase activating protein 2): involved in, IBA; IEA

Genes annotated directly: involved in, IBA (8):
ARHGAP4, LSAMP, NEGR1, NTM, OPCML, SDC2, SRGAP1, SRGAP3

Genes annotated directly: involved in, IEA (13):
CRTAC1 CTNNB1 EPHB2 GRID2 ICAM5 NLGN4X NTN1 OGT RAB17 RAP2A RTN4R SEMA4D SETD5

Further genes annotated to more specific terms (79):
APP ARHGAP32 ARHGAP33 ARHGEF15 ASIC1 BDNF CARMIL3 CASKIN1 CBLN1 CLSTN1 CLSTN2 CLSTN3 CPEB3 CRMP1 CUX2 CYFIP2 DCX DLG4 DLG5 DOCK10 EIF4G1 EPHA7 EPHB1 EPHB3 GHRL
GPC4 GPRASP3 HTR4 IGSF11 IL1RAP IL1RAPL1 IL1RAPL2 IQSEC2 LHFPL4 LIN7A LIN7B LRFN4 LRFN5 LRP4 LRRC4B LRRC4C LRRTM3 MAP1B MARK1 MDGA1 MYCBP2 NAE1 NECTIN3 NEURL1 NLGN1
NTNG2 PDZD11 PPP1R9B PRICKLE1 PRICKLE2 PTK2B PTPN13 PTPRS RAC1 RAC3 RHOG RTN4 S1PR2 SEMA4A SEMA4C SLITRK2 SLITRK3 SLITRK4 SLITRK5 SLITRK6 SNCA SRPX2 SYNDIG1 UBE3B VSTM5
WNT3A WNT5A WNT7A ZDHHC8

GO term: regulation of synapse assembly
Any process that modulates the frequency, rate or extent of synapse assembly, the aggregation, arrangement and bonding together of a set of components to form a synapse.
Identifier: GO:0051963
Synonyms: regulation of synapse biogenesis; regulation of synaptogenesis
Parent terms: is a regulation of synapse organization; is a regulation of cell junction assembly
Regulates: regulates synapse assembly
Child terms with annotated genes: regulation of synaptic assembly at neuromuscular junction (4); negative regulation of synapse assembly (4); positive regulation of synapse assembly (27); regulation of postsynapse assembly (27); regulation of excitatory synapse assembly (18); regulation of presynapse assembly (19); regulation of inhibitory synapse assembly (4)
